Gene list: TG(18:2(9Z,12Z)/22:5(7Z,10Z,13Z,16Z,19Z)/20:2n6)
Species: Homo sapiens
Database: Harmonizome dataset HMDB Metabolites of Enzymes
Link: http://www.hmdb.ca/metabolites/HMDB52803
Set type: metabolite
Association: protein-metabolite associations by manual literature curation
Measurement: association by literature curation

Genes (34):
- LIPE (lipase E, hormone sensitive type)
- APOC3 (apolipoprotein C3)
- CD36 (CD36 molecule (CD36 blood group))
- LIPA (lipase A, lysosomal acid type)
- MOGAT3 (monoacylglycerol O-acyltransferase 3)
- LPL (lipoprotein lipase)
- APOE (apolipoprotein E)
- APOA1 (apolipoprotein A1)
- SLC27A1 (solute carrier family 27 member 1)
- CES1 (carboxylesterase 1)
- MGLL (monoglyceride lipase)
- MOGAT1 (monoacylglycerol O-acyltransferase 1)
- CETP (cholesteryl ester transfer protein)
- CPT2 (carnitine palmitoyltransferase 2)
- PNLIPRP2 (pancreatic lipase related protein 2 (gene/pseudogene))
- PNPLA3 (patatin like domain 3, 1-acylglycerol-3-phosphate O-acyltransferase)
- PNLIPRP1 (pancreatic lipase related protein 1)
- APOA4 (apolipoprotein A4)
- MOGAT2 (monoacylglycerol O-acyltransferase 2)
- P4HB (prolyl 4-hydroxylase subunit beta)
- APOA5 (apolipoprotein A5)
- DGAT1 (diacylglycerol O-acyltransferase 1)
- CEL (carboxyl ester lipase)
- CPT1B (carnitine palmitoyltransferase 1B)
- LIPF (lipase F, gastric type)
- MTTP (microsomal triglyceride transfer protein)
- APOB (apolipoprotein B)
- PNPLA4 (patatin like domain 4, phospholipase and triacylglycerol lipase)
- CPT1A (carnitine palmitoyltransferase 1A)
- LIPC (lipase C, hepatic type)
- DGAT2 (diacylglycerol O-acyltransferase 2)
- PLB1 (phospholipase B1)
- LIPG (lipase G, endothelial type)
- PNLIP (pancreatic lipase)
